Organism: Homo sapiens
Source: KEA3, STRING library
Content: functional partners from STRING

Associated proteins (1014):
A1BG-AS1, ABCA5, ABCE1, ABCF1, ABI3BP, ABL1, ABL2, ACIN1, ACSM2A, ACTR2, ADAP1, AGTPBP1, AHCTF1, AHCYL1, AHSA1, AKAP9, AKT1, AKT2, ALKBH5, ALYREF, ANAPC1, ANAPC11, ANAPC5, ANKRD52, ANKZF1,
ANLN, APEX1, ARCN1, ARGLU1, ARL6IP4, ARMC12, ARMH3, ASF1A, ASF1B, ASPM, ASXL1, ATAD2, ATAD5, ATM, ATP10B, ATP6AP2, ATP6V1A, ATXN2L, AURKA, AURKB, AURKC, B9D1, BARHL1, BARHL2, BARX1,
BARX2, BAZ1A, BAZ1B, BCKDK, BCL2L1, BCLAF1, BIN1, BIRC2, BIRC3, BIRC5, BIRC6, BIRC7, BIRC8, BOLL, BPTF, BRCA1, BRD2, BRD3, BRD4, BRSK1, BRSK2, BTF3, BTN2A1, BTN2A2, BUB1,
BUB1B, BUB1B-PAK6, BUD13, BUD31, BYSL, C1orf35, CAB39L, CADM2, CAMK1, CAMK2D, CAMK4, CAMLG, CAPRIN1, CARHSP1, CASP2, CASP8, CASP9, CBFB, CCDC124, CCNA1, CCNA2, CCNB1, CCT3, CCT5, CCT6A,
CCT7, CDC20, CDC25A, CDC25C, CDC27, CDC34, CDC37, CDC40, CDC42BPA, CDC45, CDC5L, CDC6, CDC7, CDC73, CDCA7, CDK1, CDK11B, CDK2, CDK7, CDK9, CDKL2, CDKL3, CDKN3, CDS2, CEBPD,
CELF1, CELF2, CELF3, CENPE, CENPF, CENPK, CHD1, CHD3, CHD4, CHD8, CHEK1, CHEK2, CHERP, CHST13, CHTOP, CHUK, CIMAP3, CIRBP, CIT, CKAP5, CLASP2, CLEC14A, CLK1, CLK2, CLK3,
CLK4, CLPS, CMTR1, CNOT1, COL21A1, COPS2, COPZ1, COQ8A, CPSF3, CPSF7, CRNKL1, CSDE1, CSE1L, CSNK1A1, CSNK1A1L, CSNK1D, CSNK2A1, CSNK2A2, CSNK2A3, CSNK2B, CSTF2, CSTF2T, CTNND1, CTPS1, CTR9,
CUL1, CWC22, CWC27, DAW1, DAZL, DBX1, DBX2, DCUN1D5, DDX1, DDX10, DDX17, DDX18, DDX20, DDX21, DDX23, DDX24, DDX27, DDX28, DDX31, DDX39A, DDX39B, DDX3X, DDX4, DDX42, DDX43,
DDX46, DDX47, DDX49, DDX5, DDX50, DDX51, DDX53, DDX54, DDX55, DDX56, DDX59, DDX6, DEK, DHX15, DHX16, DHX30, DHX36, DHX38, DHX8, DHX9, DLGAP5, DNAJA3, DNAJC17, DNAJC7, DNAJC8,
DOCK4, DONSON, DRG1, DROSHA, DUS1L, DUSP12, DUSP5, DUSP6, DUSP7, DYRK1A, DYRK1B, DYRK2, DYRK3, DYRK4, E2F3, ECT2, EEF1D, EEF2K, EFTUD2, EGF, EIF1AD, EIF2AK2, EIF3B, EIF3C, EIF3E,
EIF3K, EIF3M, EIF4A1, EIF4A2, EIF4A3, EIF4B, EIF4E, EIF4E2, EIF4G1, EIF4G2, EIF4H, EIF5A, EIF5A2, EIF5AL1, ELAVL1, ELAVL2, ELAVL3, ELAVL4, ELF2, ELMOD2, ELOB, EP400, EP400P1, EPB41L4A, EPHA2,
EPHA3, EPHB3, ERBB2, ERCC6L, ERH, ESRP1, ESRP2, EWSR1, EYA3, EZH2, FAM3B, FAM76B, FAR1, FARSB, FBL, FBXO4, FBXO7, FERMT1, FEV, FGF1, FGFR2, FKBP3, FLT1, FMR1, FN1,
FOS, FREM2, FTCD, FUBP1, FUS, FXR1, FXR2, G3BP1, G3BP2, GABARAP, GABARAPL1, GAPDH, GARS1, GART, GATAD2A, GBE1, GIGYF2, GLYR1, GMPR, GMPR2, GMPS, GPBP1, GPR149, GPRIN1, GPSM1,
GRAP, GSK3A, GSK3B, GSPT1, GSTZ1, GTF2F1, GTF2F2, GYS1, H1-0, HASPIN, HAUS6, HBS1L, HCN3, HDAC1, HDAC10, HDAC6, HDGF, HEATR1, HEBP2, HECW2, HERC2, HIPK1, HIPK2, HIPK3, HIPK4,
HLX, HMGB2, HNRNPA0, HNRNPA1, HNRNPA1L2, HNRNPA2B1, HNRNPA3, HNRNPAB, HNRNPC, HNRNPCL1, HNRNPCL2, HNRNPD, HNRNPDL, HNRNPF, HNRNPH1, HNRNPH2, HNRNPK, HNRNPL, HNRNPLL, HNRNPM, HNRNPR, HOOK2, HSH2D, HSP90AA1, HSP90AB1,
HSPA4, HSPA8, HSPBAP1, HSPH1, HUNK, IFIT5, IGBP1, IGF1, IKBKG, ILF2, ILF3, ILKAP, ILRUN, IMPDH1, IMPDH2, INCENP, INO80B, INTS6, IP6K1, IP6K2, IP6K3, IPMK, ITGB3BP, ITPKB, IWS1,
JPH3, JUN, KARS1, KAT5, KCNAB1, KCTD19, KDR, KHDRBS1, KHDRBS2, KHDRBS3, KHSRP, KIAA2012, KIF15, KIF23, KIF4A, KIF6, KITLG, KL, KLF6, KPNA2, KPNA3, KPNA6, KPNB1, KRR1, LARP1,
LARP4, LBR, LBX1, LBX2, LEMD3, LEO1, LGALS16, LHFPL5, LIMD2, LIMK1, LINS1, LMNA, LMNB1, LMNB2, LRRC47, LRRK2, LSM1, LSM2, LSM4, LSM7, LSM8, LUC7L, LUC7L2, LUC7L3, MACROH2A1,
MAD2L1, MAFIP, MAGOH, MAGOHB, MANF, MAOB, MAP1LC3A, MAP1LC3B, MAP2K1, MAP2K2, MAP3K1, MAP3K14, MAP3K15, MAP3K19, MAP3K2, MAP3K3, MAP3K5, MAP3K6, MAP3K8, MAP4K4, MAP4K5, MAPK1, MAPK11, MAPK12, MAPK13,
MAPK14, MAPK15, MAPK3, MAPK4, MAPK6, MAPK7, MAPKAPK2, MAPKAPK5, MAPRE2, MAPT, MARCHF7, MARK2, MARK3, MASTL, MBNL1, MBP, MCL1, MCM2, MCM3, MCM4, MCM5, MCM6, MCM7, MDFI, MED15,
MEF2D, MELK, METAP2, METTL14, METTL25B, METTL3, METTL4, MFAP1, MFAP4, MFSD1, MINK1, MKNK2, MLH1, MORF4L1, MPHOSPH10, MPHOSPH6, MSH2, MST1R, MTA2, MTMR6, MTREX, MTUS1, MTUS2, MYC, MYEF2,
MYO6, MYO7A, MZT2B, NAA15, NAA50, NAF1, NAIP, NASP, NAT10, NCAPD2, NCAPG, NCAPG2, NCAPH, NCBP1, NCK2, NCOA5, NCOR1, NDUFB11, NEK2, NEK6, NELFE, NIM1K, NKX1-1, NKX1-2, NLE1,
NMD3, NOL8, NONO, NOP16, NOP2, NOVA1, NOVA2, NPM1, NSD3, NSMCE3, NUDT21, NUDT9, NUFIP2, NUMB, NUP153, NUP155, NUP214, NUP85, NUP98, NXF1, OSBPL11, OSTF1, PA2G4, PABPC1, PABPN1,
PAFAH1B1, PAICS, PAK4, PAK5, PAPOLA, PARD3B, PASK, PAXIP1, PBK, PCBP1, PDCD2L, PDGFRA, PDK1, PDPK1, PDS5A, PELI1, PELI2, PFDN4, PHF6, PHF7, PHKA2, PHLPP1, PHLPP2, PHPT1, PI4KB,
PIGB, PIM1, PIM2, PIM3, PKN2, PLA2G15, PLEKHF2, PLEKHG4, PLK1, PLK4, PLOD3, PLXNB2, PMFBP1, PMPCA, PNN, PNO1, POLD2, POLE4, POLG2, POLR2D, POP1, PPIA, PPID, PPIG, PPIH,
PPIL1, PPM1G, PPM1L, PPP1CB, PPP1CC, PPP1R10, PPP1R3F, PPP1R42, PPP1R9A, PPP2CA, PPP2R2A, PPP2R2B, PPP2R2C, PPP2R2D, PPP3R1, PPP4C, PPP4R2, PPP4R3A, PPP6R1, PQBP1, PRIM1, PRKAA1, PRKAA2, PRKCD, PRKCSH,
PRKDC, PRM1, PRMT3, PRMT5, PROZ, PRP4K, PRPF19, PRPF3, PRPF31, PRPF38A, PRPF39, PRPF4, PRPF40A, PRPF40B, PRPF6, PRPF8, PSMA1, PSMA2, PSMA7, PSMC4, PSMG1, PSPC1, PTBP1, PTBP2, PTBP3,
PTEN, PTGES3, PTK2, PTPA, PUF60, PUM1, PUM2, PUS7, PWP1, PYM1, QKI, QRICH1, R3HDM1, RAC3, RACGAP1, RAD23B, RADIL, RAF1, RALGDS, RALY, RALYL, RANBP1, RANBP2, RANGAP1, RAP1GDS1,
RASIP1, RAVER1, RBBP7, RBFOX1, RBFOX2, RBM10, RBM17, RBM23, RBM25, RBM27, RBM3, RBM34, RBM39, RBM4, RBM5, RBM6, RBM8A, RBMS2, RBMX, RBMX2, RBMXL2, RBX1, RCC1, REM2, RFC3,
RFC4, RFC5, RFX5, RIOK2, RMDN3, RNF20, RNF40, RNGTT, RNPS1, ROCK1, ROCK2, RPL10A, RPL12, RPL17, RPL19, RPL21, RPL23, RPL23A, RPL29, RPL3, RPL35, RPL36, RPL37, RPL5, RPL7A,
RPL8, RPLP1, RPS10, RPS11, RPS12, RPS13, RPS14, RPS15, RPS18, RPS19, RPS21, RPS24, RPS25, RPS27, RPS28, RPS29, RPS3, RPS3A, RPS5, RPS6, RPS6KA1, RPS6KA3, RPS6KA5, RPS6KB1, RPS6KB2,
RPS7, RRM1, RRM2, RS1, RSPH14, RSRC1, RSRC2, RTF1, RWDD2A, SAFB, SAFB2, SART1, SCAF11, SCAF4, SCAF8, SCARA3, SEC13, SEC23B, SEC61A1, SEC61A2, SERBP1, SERTM1, SET, SETD3, SF1,
SF3A1, SF3A2, SF3A3, SF3B1, SF3B2, SFMBT1, SFPQ, SGK1, SHTN1, SIN3A, SIRT7, SLAIN2, SLC13A2, SLC13A5, SLC25A5, SLC25A6, SLC26A8, SLC2A10, SLC2A12, SLC2A13, SLC2A6, SLC2A8, SLC39A14, SLC4A1AP, SLIRP,
SMARCA4, SMARCA5, SMARCC1, SMC2, SMC4, SMC5, SMC6, SMG6, SMN1, SMN2, SNRNP200, SNRNP27, SNRNP35, SNRNP70, SNRPA, SNRPA1, SNRPC, SNRPD1, SNRPD2, SNRPG, SNW1, SON, SPATS2, SPNS1, SPZ1,
SRA1, SRC, SREK1, SRP54, SRPK2, SRPK3, SRRM1, SRRM2, SRRM4, SRSF1, SRSF10, SRSF11, SRSF12, SRSF2, SRSF3, SRSF4, SRSF5, SRSF6, SRSF7, SRSF8, SRSF9, SSRP1, SSU72, STAU1, STK11,
STK17B, STK24, STK25, STK26, STK40, STRAP, SUDS3, SUGP1, SUGP2, SUMO1, SUZ12, SYNCRIP, SZRD1, TAB1, TAOK3, TARDBP, TBC1D23, TBPL1, TCERG1, TCP1, TDRD12, TEAD3, TEDC2, TEKT1, TEKT2,
TEKT3, TEKT4, TEKT5, TESK1, TESMIN, TFAM, TFEB, TG, THOC2, THRAP3, TIA1, TIAL1, TIPRL, TJP2, TLX1, TLX2, TLX3, TMA7, TMEM214, TNIK, TNPO1, TNPO2, TNPO3, TOE1, TOP1,
TOP2A, TOP3B, TOX4, TP53, TP53RK, TPT1, TPX2, TRA2A, TRA2B, TRAPPC3, TRAPPC3L, TRIB1, TRIB2, TRIB3, TRIM69, TRNAU1AP, TRRAP, TSEN54, TSHZ3, TSSK1B, TSSK2, TSSK3, TSSK4, TSSK6, TTC23,
TTI2, TTK, TULP2, TUSC2, U2AF1, U2AF1L4, U2AF2, UBA2, UBAP2L, UBE2E2, UBE2I, UBL7, UBQLN4, UCHL5, UPF1, URB2, USP10, USP11, USP39, UTP18, UTS2B, VANGL1, VEGFA, VENTX, VPS50,
VPS52, VRK1, VRK2, VRK3, WAPL, WBP4, WDR12, WDR25, WDR3, WDR55, WDR82, WDTC1, WHRN, WT1, WTAP, WWTR1, XAB2, XIAP, XPO1, XRCC5, XRN2, YAP1, YBX1, YJU2B, YTHDC1,
YTHDF2, YTHDF3, YWHAB, ZAP70, ZC3H15, ZC3HAV1, ZCRB1, ZMPSTE24, ZNF143, ZNF180, ZNF316, ZNF853, ZRANB2, ZRSR2

Kinase: SRPK1 (SRSF protein kinase 1)
